Organism: Mus musculus
Source: Gene Ontology annotations
Aspect: molecular function
Evidence codes: EXP inferred from experiment; IBA biological aspect of ancestor; IC inferred by curator; IDA direct assay; IEA electronic annotation; IMP mutant phenotype; ISO sequence orthology; ISS sequence or structural similarity; TAS traceable author statement

Genes annotated directly (11):
- Anxa5 (annexin A5): enables, ISO
- Atp13a4 (ATPase type 13A4): enables, IC PMID:19731010
- Atp2a1 (ATPase, Ca++ transporting, cardiac muscle, fast twitch 1): enables, EXP PMID:21697544; EXP PMID:26816378; IEA; ISO; 2 more
- Atp2a2 (ATPase, Ca++ transporting, cardiac muscle, slow twitch 2): enables, IDA PMID:12756243; EXP PMID:28890335; IMP (part of calcium ion import into sarcoplasmic reticulum) PMID:29475982; IMP (part of calcium ion transmembrane transport; occurs in cardiac muscle cell) PMID:31819041; 3 more
- Atp2a3 (ATPase, Ca++ transporting, ubiquitous): enables, IEA; ISS; IBA; ISO
- Atp2b1 (ATPase, Ca++ transporting, plasma membrane 1): enables, IEA; IBA
- Atp2b2 (ATPase, Ca++ transporting, plasma membrane 2): enables, EXP PMID:17234811; TAS; IEA; ISS; 2 more
- Atp2b3 (ATPase, Ca++ transporting, plasma membrane 3): enables, IEA
- Atp2b4 (ATPase, Ca++ transporting, plasma membrane 4): enables, IEA; ISS; IBA; ISO
- Atp2c1 (ATPase, Ca++-sequestering): enables, TAS PMID:10951186; IEA; ISS; IBA; 1 more
- Atp2c2 (ATPase, Ca++ transporting, type 2C, member 2): enables, IEA; ISS; IBA; ISO

GO term: P-type calcium transporter activity
Enables the transfer of a solute or solutes from one side of a membrane to the other according to the reaction: ATP + H2O + Ca2+(in) = ADP + phosphate + Ca2+(out).
Identifier: GO:0005388
Synonyms: ATP-dependent calcium transmembrane transporter activity; calcium transmembrane transporter activity, phosphorylative mechanism; calcium transporting ATPase activity; calcium-transporting ATPase activity
Parent terms: is a calcium ion transmembrane transporter activity; is a P-type ion transporter activity; is a ATPase-coupled monoatomic cation transmembrane transporter activity
Child terms with annotated genes: P-type calcium transporter activity involved in regulation of cardiac muscle cell membrane potential (1); P-type calcium transporter activity involved in regulation of presynaptic cytosolic calcium ion concentration (1); P-type calcium transporter activity involved in regulation of postsynaptic cytosolic calcium ion concentration (1)
